# GO0032886 regulation of microtubule based process

Organism: Homo sapiens
Source: miEAA, miRWalk GO mature

microRNAs (47):
- hsa-miR-320a-3p
- hsa-miR-186-5p
- hsa-miR-16-5p
- hsa-miR-23b-3p
- hsa-let-7d-5p
- hsa-miR-296-3p
- hsa-miR-21-5p
- hsa-miR-30d-5p
- hsa-miR-215-5p
- hsa-miR-26a-5p
- hsa-miR-27b-3p
- hsa-miR-335-5p
- hsa-miR-328-3p
- hsa-miR-148a-3p
- hsa-miR-205-5p
- hsa-let-7b-5p
- hsa-miR-877-3p
- hsa-miR-342-3p
- hsa-miR-559
- hsa-miR-548d-3p
- hsa-miR-125a-5p
- hsa-miR-135a-5p
- hsa-miR-425-5p
- hsa-miR-185-5p
- hsa-miR-125b-5p
- hsa-miR-106b-5p
- hsa-miR-615-3p
- hsa-miR-92a-3p
- hsa-miR-18a-5p
- hsa-miR-124-3p
- hsa-miR-331-3p
- hsa-miR-326
- hsa-miR-27a-3p
- hsa-miR-20a-5p
- hsa-miR-193b-3p
- hsa-miR-210-3p
- hsa-miR-148b-3p
- hsa-mir-31
- hsa-miR-196a-5p
- hsa-miR-199b-5p
- hsa-miR-374b-5p
- hsa-miR-135b-5p
- hsa-miR-222-3p
- hsa-let-7e-5p
- hsa-miR-192-5p
- hsa-miR-155-5p
- hsa-miR-199a-5p
